Organism: Homo sapiens
Source: Human Phenotype Ontology gene annotations

Genes with this phenotype in their diseases (1):
- SOX17 (SRY-box transcription factor 17): primary pulmonary hypertension 7 (OMIM:621248, 5/8)

Phenotype: Bronchial artery dilatation
Increased caliber of a bronchial artery, which can be defined as a bronchial artery diameter that exceeds 2 mm.
Identifier: HP:0033390
Synonyms: Bronchial artery enlargement; Dilatation of a bronchial artery
Parent terms: is a Abnormal bronchial artery morphology
